Organism: Nakaseomyces glabratus CBS 138
Source: Gene Ontology annotations
Aspect: biological process
Evidence codes: IEA electronic annotation

Genes annotated directly (1):
- CAGL0L03476g: acts upstream of or within, IEA

Further genes annotated to more specific terms (3):
CNH1, ENA1, TRK1

GO term: potassium ion transmembrane transport
A process in which a potassium ion is transported from one side of a membrane to the other.
Identifier: GO:0071805
Synonyms: potassium ion membrane transport
Parent terms: is a potassium ion transport; is a monoatomic cation transmembrane transport
Child terms with annotated genes: potassium ion export across plasma membrane (2); potassium ion import across plasma membrane (1)
